# ribose phosphate metabolic process

Organism: Dictyostelium discoideum
Source: Gene Ontology annotations
Aspect: biological process
Evidence codes: IBA biological aspect of ancestor

The chemical reactions and pathways involving ribose phosphate, any phosphorylated ribose sugar.

Genes annotated directly (2):
- DDB_G0271376 (hypothetical protein): involved in, IBA
- DDB_G0282603 (hypothetical protein): involved in, IBA

Further genes annotated to more specific terms (71):
pde7, pyr56, atp5C1, gcA, DDB_G0281523, amdA, DDB_G0292546, pyrK, ndkC-2, atp9, hprT, gpmA, pdsA, enoB, adkB, pfkA, ndkC-1, fba, pyr4, enoA, purC/E, guaB, glk, DDB_G0283015, tpiA,
purH, guaA, gmkA, pgkA, sgcA, acaA, atp1, pyk, atp5e, midA, purN, atp5O, adk, ctps, purA, prsB, udkC, DDB_G0280831, pyr1-3, vatB, prsA, aprt, DDB_G0268136, purF, prsC,
atp5D, atp5b, purB, DDB_G0268360, parG, DDB_G0287985, snfA, adkA, udkB, udkA, udkD, gpdA, vatA, purL, gpi, atp6, uprt, ndkM, DDB_G0279053, purD, acrA

Identifier: GO:0019693
Synonyms: ribose phosphate metabolism
Parent terms: is a organophosphate metabolic process; is a carbohydrate derivative metabolic process
Child terms with annotated genes: ribonucleotide metabolic process (68); ribose phosphate biosynthetic process (48); 5-phosphoribose 1-diphosphate metabolic process (3)
